Organism: Mus musculus
Source: Alliance of Genome Resources disease annotations
Evidence codes: IEA electronic annotation; TAS traceable author statement

Associated genes (5):
- Drd1 (dopamine receptor D1): marker via orthology, IEA based on Drd1 (Rno)
- Drd2 (dopamine receptor D2): marker via orthology, IEA based on Drd2 (Rno)
- Drd4 (dopamine receptor D4): marker via orthology, IEA based on Drd4 (Rno)
- Hdac4 (histone deacetylase 4): implicated, TAS (Hdac4<em1Hcu>) PMID:27884425; TAS (Hdac4<em1Hcu>) PMID:32153359 | implicated via orthology, IEA based on HDAC4 (Hsa)
- Mc4r (melanocortin 4 receptor): implicated via orthology, IEA based on MC4R (Hsa)

Further genes annotated to more specific terms (6):
- Akap6 (A kinase anchor protein 6)
- Clcn6 (chloride channel, voltage-sensitive 6)
- Comt (catechol-O-methyltransferase)
- Htr4 (5 hydroxytryptamine (serotonin) receptor 4)
- Igfals (insulin-like growth factor binding protein, acid labile subunit)
- Nr3c1 (nuclear receptor subfamily 3, group C, member 1)

Disease: eating disorder
A disease of mental health that is characterized by abnormal eating habits that may involve either insufficient or excessive food intake to the detriment of an individual's physical and emotional health.
Identifier: DOID:8670
Synonyms: appetite disorder; appetite disorders; Eating Disorders; Feeding and Eating Disorders; feeding disorder; feeding disorders
Parent terms: is a disease of mental health
Child terms with annotated genes: neuronal ceroid lipofuscinosis 15 (1); bulimia nervosa (1); anorexia nervosa (4)
